Set: Malignant neoplasm of ovary
Species: Homo sapiens
Database: Enrichr library DisGeNET
Set type: genes associated with a disease
Resource: https://www.disgenet.org

Genes (2025):
AR TRA DAPK1 SUPT20H HSPB1 TCF7L2 BCL9 PHF13 EGFL6 TP53 XPA REG4 BRCA1P1 PRB2 NFATC1 TLR1 HMGB1 EFEMP1 ARHGAP10 CBLIF HIC1 BAIAP2L1 SERPINA3 CDC25C MIR134
PPP1R15A CACNB1 MTHFD1 MSLN GALNT6 RBBP8 HEY AKT2 GADL1 SERPINA13P IKBKB CHEK2 SPRY4 VAV3 PTGDS VIM XPO1 CLDN11 COL5A1 GOLPH3 BMP2 PTHLH TYMP AHSA1 E2F2
BAX CD164 MMP1 MIB1 SPIN1 PCSK6 IBSP DGCR8 F3 LPAR3 COMMD3-BMI1 MVP TMEM158 GPLD1 MIR100 ERCC2 LAMP1 CXCL11 APC2 POTED FBLN1 E2F1 ARL11 ULBP1 HYAL1
CHGB EPB41 IGF1 IRS1 FBN2 CARM1 POMC PRKAA1 FSHR PWAR4 DLX5 MIR155 KLK13 ETS2 XRCC1 PROS1 TAB3 H1-0 BCL3 ACTB DTL SGTA MIR30D C19orf12 MIR708
L1CAM PPP2R1B CCL7 TRIM13 SGK1 S100A10 SMN2 BCL2L11 CERT1 TNFSF15 ASS1 CT55 WNT3A APOA1 PGR CHMP4C C12orf75 HSPA5 CD276 BDH2 MSH6 XRCC3 TNFSF10 SPG7 FEN1
IL17A FGF18 MIR152 CAMKMT EIF6 CALM3 MIR27B LATS2 SPMAP2 TGFBR1 SEMG1 UBR5 ZNF300P1 XRCC2 SERTAD1 DOC2A HDAC7 CXADRP1 SRPK1 MTG1 MAVS TOR2A F2R KDM4B PTPN6
ALOX12 MMP2 MVD BUD31 TEAD1 SNCG ATM MAD2L1 HOXB13 PALM2AKAP2 SOX6 MTA1 CCR2 ING1 KLF2 GH1 MUC13 MFAP5 RRAS2 TRIT1 EHD2 PIK3R2 PON1 MIR203A NEU1
CBFB NEDD8 GORASP1 EPAS1 HDAC4 ATAD5 CDK2AP1 SCARA3 IL2 DIRAS3 SEA APOA2 ADAM17 NBR1 UBXN11 MIR199B REST IL21 HMGA2 MIR34A HMGA1 WLS DDB1 GSTP1 HDAC1
HLA-E SCN1A DST CSF2 INSR MYD88 CDH6 IL16 PDCD6 MMP7 CSF3 CDKN2D MIR370 DKK3 TSPO ID3 SERPINE1 TMPRSS3 SULT1E1 PPP4R3A GSK3B TBC1D9 ELN PECAM1 GALNT3
KLK14 IL6ST KLF4 ADH1B EIF5 CLIP2 DDB2 MKI67 AHR NOTCH4 SGCG OCA2 CXCR2 TRIM27 GHRH HOXA@ ABCA1 ROR2 GATA4 DNAJC15 HSPA1A RELA RRM2 MYLK3 EMSY
PCBP1 SIK3 AURKA H2BC15 PRSS8 TBCA GNAI2 ERCC5 ITGAE PRKCZ TSC2 RDX BIRC3 FBXW4 CD47 HLA-DOA ADAMTSL4 C3 CCL21 TRPC3 STMN3 PRKCA RARA ALOX15 LZTS1
MIR3064 FGFR1 ZMYND10 DDIT3 ABCA9 MIR223 SWAP70 MIR10B SPINT1 PPM1D HBA2 FOLR2 MIR27A FAM107A IMMP1L PRRT2 PGK1 AKT3 EPHA3 ANGPTL2 CTSB IL1R1 HOXD10 TCF4 MAP2K2
REG1A MIR216B UVRAG RARB PAGR1 CYP24A1 TARS1 TIMM8A JAK2 NMI LPAR2 EDN1 RBPJ TMED7 FGFR4 TRPC1 PAX1 MIR200A AD12 SMAD4 TMSB10 PRKAR1A MIR200B MAP3K4 HGF
SIX1 FALEC HSPD1 HTRA3 PSMD9 ZNF398 P3H3 WWP2 YBX1 PRDX2 TRIM28 SLCO6A1 POLH SIRT1 BRAF NELL1 TARS2 WNT4 FGF4 CP KLK1 PSMC3IP APRT CHRD HIPK2
SPINK13 PALB2 NOS2 CCL2 BCL2L1 CCL5 CCL4 KLK10 CAV1 NEIL2 CST2 IL18 FASN MIR630 PCNA MTOR AIFM2 RAP1A NUAK2 ITGB3 AMHR2 IFNA1 PRSS22 STAG1 SLC16A11
DCK TIE1 CASR EIF5A2 PTPN5 CACUL1 WNT5A MIR133B DKK1 HOPX DNAH8 PGF RASA1 APAF1 FANCF CHST15 CD44 CTNNB1 CDK4 LAMP3 ERCC3 XPC MIR183 CTCF KCNH2
MUC2 APOBEC3B SLPI LINC00092 LOX ANXA2 GPI MIR1307 NISCH CKB DCC EZH2 PLAC1 MIR655 EGF RAD51B S100A14 PPP3CA SCGB2A2 LINC01194 USP36 PPARA PHB1 HIF1A NACC1
TWIST1 MIR381 VASH1 F7 BRMS1L CTNND2 CCN1 SOD1 RAF1 EP300 ZNRD2 TLR9 PRKG1 PTN IMMP2L LMNA GGCT MT2A GDF15 ALK KAT2B PLA2G6 PLG TP53BP1 ACKR3
MIR150 MAD1L1 HSD17B1 ESPL1 MIRLET7A2 BABAM1 PGRMC1 LNPEP GJA1 MECOM TTLL5 GNE DOK1 RPSA TET1 PAX2 VASH2 EIF3A ICAM1 NOTCH3 FOXO3 CYP3A4 CDC42 PKN1 EEF1A2
ELF4 CDK14 MIR200C AD10 ITGA5 TEP1 MICA KRT18 SEMA3B TACSTD2 IFFO1 LRPAP1 CALM2 PXN MT-CO1 SERPINA5 SMAD7 CST5 FABP4 MED1 VMP1 RNASET2 MEOX1 SMAD6 ROPN1L
INPP4B A1CF MIR125A NBN ADAM12 CYP17A1 PTGS1 RPS6KA3 MIR449A NEURL1 ALOX5 IL6R ZEB1 BCL10 IL13 RASSF7 IKBKE VWA1 CCNE2 MUC1 AQP1 FANCD2 CISH PDIA3 ACVR1C
TFPI2 USP7 IGFBP1 RAB5A FSTL1 BARD1 BAMBI PRP4K EREG PRH2 KLK15 LITAF YY1AP1 MARCHF7 ACACA HTC2 TRIM56 LAPTM4B SLC6A10P EMD P4HB ETV5 KLK3 DPP4 IL4
FOSL2 FCGR3A RIPK3 MPO MYCN EMILIN1 ZNF654 PAQR5 OPN1LW SLC25A37 PDGFRB CHI3L1 PR@ LEP BRD7 MAP2K4 RAB22A HPN C1GALT1 MIR185 SLC3A2 TNFRSF6B HPSE STAR ANXA3
BID NR3C1 XRCC6P5 ATP11B MIR181A2 MAPK1 PLAT CD82 CCNG1 TLX2 EWSR1 GAST NES KCNK1 PIWIL1 EIF4EBP1 ALDH1A1 SLC31A1 ITK SLC2A4 NF1 CHUK CGB1 GLI2 ETS1
COL11A2 BAGE CCL22 SELE IL2RA DKK2 RNF19A HSPA4 SOAT1 MIR148B DCN CCNB1 SOCS2 ZNF365 DDR1 LMX1A RGS2 FOS BAG3 MAL CYGB F2RL3 SST STAT3 IFNA17
HSD17B2 NRAS MSX2 CLDN1 CASP9 KLK11 ATG7 NUDCD1 CDKN3 ERVK-11 BMI1 HM13 DRD2 CLDN3 TYR RAD50 SYNE1 WDTC1 RIMS2 WDR77 HDAC2 CELIAC2 TARS3 HLCS CALCA
HMOX1 CYCS ZNF93 PAPPA MYH2 FRA9E IL11 KRT5 FOXB1 MEST ATXN2 NR5A1 PMS1 GSTM2 CYP1A2 LIN28B SPHK1 IGF2BP1 CHPT1 MIR193A CABLES1 NLK ZBTB16 IGFBP2 SFRP5
ACTN3 MIR135B DIABLO BCL2L12 CBS CHKA DESI2 PDCD4 EPS8 HBEGF DNER MIR191 INTS2 HOXB9 FGFR2 MSMB MBD2 MIR485 MIR98 PTP4A3 TMED7-TICAM2 MAGED4 HSPB2 MIR378A WNK1
ST8 STIP1 HLA-C ITGB1 TKT ASPM STEAP1 SCFV STS ASPA PIK3CB FAP KISS1 TCEAL7 KLK7 CUX1 PRLR FOXC2 OLFM4 SMC3 GATA2 COMT ST14 NDUFS7 CD28
RBL2 ZFAS1 IFNA2 NUP107 NOS3 MARCHF1 NR2C2 E2F3 THBS2 CDK2 MAP2K7 ALB NEFH AGR2 IL33 MIRLET7I MIR147B MIR369 BCCIP RHBDF2 ATP7A THBD POP4 HOXA11 CLIP1
KRT17 ZNF318 DAXX THBS1 LIG4 RUVBL1 NFE2L2 BRCA2 HSPA14 PRSS55 LIMD2 LSINCT5 PPP1CC ING4 SOD2 AXIN2 KLF6 SYK ETV1 CCN2 MAPK10 POTEKP DDC SHBG RAD54L
PTBP1 MLRL SOS1 WASF3 CALM1 KLK6 S100A6 NEDD4L JAK1 TWNK LMX1B STAT5B ABCC2 STIL NTRK1 MARK2 MCPH1 GNRH1 ST6GAL1 RUNX2 CXCL8 MRE11 EPHB3 RBX1 ITGA2
TXN ABL1 ISYNA1 CDKN1C GREB1 WDHD1 TFAP2A AGR3 ELAVL1 MUTYH IQGAP1 EBAG9 SPRY1 PFN1 GIPC2 PTPRU ABO TBC1D8 DOCK1 CDX2 CD24 NBR2 BNIP3 ADM CDK12
SPPL3 RBP1 FGF8 NRG1 GBGT1 MYH6 TUBB4B BDNF MIR205 PTCH1 DHDH EEF1B2P2 TNFRSF12A CCNY ABI1 LGALS1 AGTR1 KRIT1 CDK6 PITX2 MRC1 AHCYL1 IRF1 IGFBP3 ANAPC10
CORO1A SPARCL1 GRP GTF2H5 JAM3 ANKRD1 PIK3R3 CDCP1 CREBBP SPA17 NDUFS4 GDF2 FCN3 FHIT ACRBP BHLHE22 HPR EPHB2 POLDIP2 HOXA9 MIRLET7E MLLT10 CLIC3 GADD45A IL6
UQCRFS1 GALT AMBP NUCKS1 NEUROD1 PSEN1 PRKCI NKX2-1 PLXNB1 MDM2 DUSP1 SERBP1 MIR761 GBP1 RINT1 PDLIM2 BRCA1 LASP1 HOOK2 GRB7 CRYAB TGFBI MIR492 RBFOX2 CIP2A
NOL3 EPHA8 IDO1 MYO6 BNC2 CLEC11A CASP8 MSH3 SCG5 RNF43 ITGA4 MCL1 NEK11 PHGDH ERBB4 BIRC7 CDK1 OPCML FOXM1 CLDN5 CCNE1 YEATS4 NFKB1 USP15 CASP3
RYK RASAL2 CALML3 MIR410 CYP27A1 EPB41L3 TIMP2 CYP3A5 CCND1 AQP5 CXCR3 CHEK1 ESRRA ABCA4 CTLA4 MMRN1 PCM1 IL7 OGT NOTCH1 GCLM CRYZ FRA6E RALBP1 MIR645
HOXD1 ARNT SAT1 PPT1 MIR634 CTSD AXL CD83 NPEPPS GPNMB ABCB4 FRS2 LPA ENG MAP2K6 CAVIN3 CIB1 MT-CYB MSI1 EIF4E CTNND1 RHOB PTPN12 DDIT4 MIR197
TERF2IP BTN3A2 GDE1 RUNX1 CEACAM5 TNFRSF1A RAD51D GALNT1 CST6 RRAD HBA1 KTWS EYA2 SRSF10 MIR374A KLK4 MIR130B SPARC COX8A INHA SLC4A11 MIR506 MUC4 NR1H2 NUP214
LTB4R2 ABCA8 CSE1L IGF1R IL11RA MBD4 ALDH1A2 FBN3 HRAS CNTN2 TUSC3 TAB1 CTTN RB1 CCN3 IGF2 ID2 YES1 ACTG1 MIR93 INHBA TUBB WNT7A MXD1 PCOS1
GRPR NOS1 LATS1 REEP5 DNM2 PML MUC5AC SCGB1A1 RNASE3 BRD2 MTHFR MIR214 LEPQTL1 TPD52 SMN1 CRNDE IL1RN FPR2 CGA PIK3CD PTPN1 CHP2 PROK1 HSPE1 MIR613
ABCB6 PSAT1 MAP2K1 MIR338 ADAM10 FGF1 FOXO1 DLD CEP55 AKR1C1 MIR199A1 SNAI1 TFRC PIWIL4 RBM38 PTEN RUNX1T1 MIR141 HAS2 ERV3-1 DLL4 GDNF CGB8 CDC25A CUZD1
KDM1A DPYD CCR9 MIR29B1 PAK4 PTBP2 CNMD STK11 MPG FKBP5 NECTIN4 PMS2 CHST13 UPP1 HDAC6 CGB5 NXPH2 MTDH BACH2 JUNB MIR339 CCDC54 FHL5 CAT CAMKK2
PAK1 FSD1 MIR532 RAD51 BMP4 SRSF3 RUNX3 CRH RGS17 ELK1 TIMP1 MIR320A BIRC5 MIRLET7B HP NR1D1 CBR1 MMP3 MAFD2 PYCARD SEMA4D KEAP1 SMR3B SMAD2 MRPL23
LY75 COL11A1 EGFR KIT PIM2 MIR433 LTBR PTGS2 ADH4 APEX1 KCNMA1 KLRC4-KLRK1 KSR1 NAT2 IL4R CTAG1B GUCY1B1 ATG5 MIR212 BACH1 POLQ SELENBP1 FMR1 NTRK3 TYRP1
PSD4 FRA7G FNTB PPP1R13L PELP1 CAST ESR1 MIF ITGB5 IQGAP2 AFM OXT PIK3CG PRSS3 ERVK-18 CSF1R VPS37A WFDC2 AURKB EPHX1 CDH1 IGF2-AS JUN EFEMP2 SYT1
PLK1 ACHE LILRB1 FBLN5 TSC1 PIM1 IFNB1 SOX7 CYP2C8 ITGA8 TGFB3 FOXJ1 KDM3A AEBP1 PTPRZ1 CD46 ANGPT1 PPP2R1A ST3GAL5 IGF2R CCK ARHGAP24 ATIC PTAFR MIR31
UCHL1 KDR TRBV20OR9-2 POTEM POLE CRISPLD2 IFNG GNAS HDAC11 HLA-DRB1 FGF16 GSTM1 ZBTB7A SLC22A3 IFI27 MIR299 FRAT1 CDKN1B MXI1 MIR376C LYPD4 HLA-DRB4 HNF1B POLG CNKSR1
FGF2 MOAP1 AKAP3 ANXA6 JARID2 BMAL1 CCBE1 ARR3 PEG3 OGFR NR1I3 FGFRL1 NGF SLC5A5 CUL3 DICER1 DCAF1 CLU MIR373 MLLT11 KMT2C LAP3 MAPK3 HCN1 RAD52
SLC52A1 CDT1 SULF1 ARID4B CTAG1A RECQL CLDN7 PARK7 KRAS PLAG1 ST3GAL6 MET COL2A1 COL18A1 PPP1R2C SKAP1 PRTFDC1 IFNA13 KLF5 UBL4B CYFIP2 GNRH2 SERPINF1 GLI1 CNTLN
TERT PTK6 PRL CCR1 GPR150 AGT AIMP2 GAPDH PARP1 ESRRB MMP10 ASIP MTSS1 CHST11 FLT1 MIR486-1 AZIN2 CIB2 IL7R ERBB2 FOXP1 MIRLET7A3 DNAJB11 TM7SF2 NCOA4
LBX1 POU5F1 MDC1 ALCAM PAEP CDK5 SOHLH2 MDM4 MIR429 PAWR MIR145 JAG1 VTCN1 TNFRSF10A FILIP1L MPRIP FBXW7 SEMA6A MIR340 NDC80 WWOX CHAF1A APOE XBP1 PROCR
TCF21 HSPB3 CKAP4 MIR30C2 ADAM19 MMP19 HOXA10 ERVK-12 YAP1 CREB1 GPC3 B2M MIR30E MIR221 AREG VTN PCLAF TP63 MIR497 TICAM2 DLX1 MT-CO2 BTN3A1 EFNA2 FGF7
PEA15 DNA2 FCN2 S100A7 CDKN1A ETV4 ATP2A3 CASP2 SHMT1 DNAJC14 CXCL16 GRN CDKN2B STMN1 MIR29B2 SCGB2A1 CSRP3 CYP2D6 IL23A ZMYM2 ISG20 MIR211 CSF1 ZFYVE9 MIR23B
RPL39L ERVK-2 FGF3 RPE65 LRP1B CAPN2 AKT1 BST2 NDN CALCR FANCA MAP3K1 RAI14 HELQ HOTAIR OSR1 CCND2 NQO2 AMH SMUG1 BCL2 PNPLA2 POTEF KLF8 HK2
NRIP1 MIR19A H19 MACC1 UPRT IFN1@ UHRF1 S100A11 WWTR1 COX5A RAP1B TMPRSS4 PLAU MIR572 WASF1 RAB31 NTN1 IL24 GNRHR SEM1 NCOA3 NECTIN2 KLK8 SALL4 SNAI2
ZC4H2 MGMT PMEPA1 ATP7B ABCG2 SLC25A3 MIR490 E2F4 CD274 NQO1 CPOX TRPC6 ITGB4 TUBB3 CCNA2 FOXQ1 PLD2 SKP2 MAPK8 EPCAM PPP1R1A SOCS1 NOC2L RNF8 AQP3
CYP2D7 CYP2B6 CASZ1 LPAR1 HSPA1B GRAP2 PES1 ID4 DPH1 ABCC1 GLB1 FCGRT LTBP1 LIPB URI1 MAGED4B NLRP2 TSG101 NHERF1 HOXB4 GABPA ITM2A SCAF11 ASNS VDR
DLX4 HDAC10 MAGED2 MDK GJA8 ROR1 PCBP4 VEGFC KRT9 MIR873 WT1 CXCL12 PRKN UBASH3B CRHR1 RASSF1 TLR4 EIF5A HBB PTK2 HOXD9 IL1A SP1 E2F8 VEPH1
TIMP3 HDAC3 KITLG ANOS1 MIR20A PPARG MSN DDX1 GSTO2 TNFRSF10B ERVK-20 PSD3 SMAD3 CTSL SERPINA6 ARID3B PLAAT3 SFRP1 LCN2 MAP3K3 CHAC1 PEBP1 STAT1 IMPA1 GGNBP2
DNMT1 PLAAT4 FKBP14 DCTN6 CS MIR622 PRKAB1 MIR34C HLA-G EGR1 KLK5 AKAP12 SNRPD1 ALDH2 CDC7 RSF1 ABCB1 HOXD11 HSD17B13 UBE2N KIF2C TRIP10 PRKAA2 ZACN SENP1
YY1 MUC16 MEFV UCA1 ZNF217 MASP2 MIR301A NELFE EPHA1 MIR302B MUC20 PLPP3 KNG1 PIAS4 ERVK-22 CGB2 ANXA11 SPDEF DNMT3A FBXO32 TP73 LRPPRC CYP19A1 LXN MIR335
MMP9 BARX2 IRF2 CD34 MAP3K5 INHBE HOXA4 BUB1B THOC1 ALX4 EPO NOTCH2 MAEL STC2 SLC12A9 OGG1 BIRC2 MSH2 PAK2 ENTPD5 TLR2 NEK2 MIR186 NME1-NME2 FOSL1
TGFBR2 KLF11 PTPN3 IL22 BLMH DVL1 RPS6KB1 GTF2I FGF13 TAFAZZIN CCR7 RBM45 RNU2-1 PRPF31 TYRO3 MAP6 CYP4F2 NT5E KIF22 LGALS3 PROM1 SQSTM1 PIK3CA NANOG CD55
CSK THRA TCHP BRD4 RAC1 MICALL2 CYP1A1 MIR591 NHERF2 SLX4 HSF1 PSIP1 HSP90AA1 BNIP3L GRHL2 ACTG2 DAP ZNF350 HNRNPDL PKM FOSB KMT2A LGALS4 MAP3K11 AD5
SALL2 PLCB3 ACP6 RPL22L1 SIK2 LOC100288966 ACVR2A RAC2 FAM32A RNF31 BLZF1 SLC52A2 DNAJB6 LIF NR2F2 PMAIP1 KLK9 MLH1 MIR182 SPP1 VCAM1 ACVR1 MIR629 BRMS1 CSF3R
HYCC1 CYP27B1 PADI4 PHF20 HSP90B1 FUT1 DOK2 TET3 CCNG2 FAS MIR718 CTNNBIP1 PLK2 PBX1 LRIG1 GNA12 CD53 XIAP SPRY4-IT1 SERPINB2 ETV6 CUL4A NR1I2 FCER1G TWIST2
ADAMTS1 NTRK2 HNF4A IL13RA2 GATM KIFC1 SOSTDC1 KRT88P TNF OBP2A RECK FCGR2A AADAC KIF14 DLC1 PDC MIR25 SETD2 PF4 JAZF1 IL2RG DAB2 PDIK1L NELL2 GSTK1
VGF SMARCE1 RGS10 PTPRC MST1R DROSHA THEMIS2 LGMN MIR382 PDLIM5 MIR130A CASP14 FSD1L ZEB2 HTRA1 GPR55 MAGEA1 VEGFA CTCFL CDH13 GAB2 RABGEF1 TOX3 DNAJA2 CDR2
MIR210 RPS6KA2 BAP1 GAS6 DHDDS ALX1 COIL CASP10 ASRGL1 MIR193B KLRK1 COTL1 GNL3 PARP4 PFKFB4 BMPR1B IGF2BP2 AKIRIN2 SOX11 PRPF4 MAP3K8 CLCA1 CDKN2A AGO2 RAD21
DACH1 ARRB1 ERCC6 SCD ELF3 PAG1 ACTBL2 DNMT3B SLC35A4 SOX2 GEN1 CXCR4 ATF3 HDAC9 HES1 DIAPH3 HSD17B7 PIK3R1 ESR2 ARID1A GEMIN2 PPA1 RPS6KA1 MAPK14 TAM
HGFAC FLT4 TES GSTT1 MMP14 BBC3 RIPK1 PPARD ITGAM KL PDCD1 LAMC2 MSC LHCGR TNFRSF9 NFKBIB BRIP1 FST VGLL3 CABIN1 NME2 ANXA5 BECN1 ADRM1 BAD
HPGDS FOXG1 EDNRA NRP1 MYO18B SPINT2 MIR106A SRC CT45A1 WT1-AS MEG3 IGF2BP3 ROCK1 CD40 CCL8 IL23R ATG4A PAQR7 MRTFA QRSL1 EEF1A1 MIR22 CASC15 GATA6 SLCO4A1
NFKBIA CXADR NAMPT EPHA2 MSH5 HAS3 TGM2 PLAGL1 MAPK8IP2 APC ANK1 OAZ1 F2RL1 RIGI ACTN4 DHFR CRHR2 BSG CMTR2 ACOT7 BCAT1 PVT1 LEPR POLD1 STC1
IL17RB MTA3 HTRA2 G6PC1 LCP1 MIR15A TOP2A ANIB1 CFLAR MIR144 HNRNPC ATP2A2 DYRK1B NEDD9 MIR30A ALDH5A1 TGFA CCL25 HORMAD1 LOC102724560 IL17C STUB1 ERCC1 SH2B3 GMFG
EPHB4 NEU3 CD68 MIR543 FOLR1 GCLC SFRP4 SEN6A OVCA2 MIR1207 GLIPR1 VCAN MIR146A TGFB1 AGPAT2 MGAT3 H2AX ROS1 CPT1A MIR187 SOX9 SESN2 SLU7 PLEKHF1 CHRM3
CDK7 IL10 SRD5A2 TNFRSF21 ST3GAL1 PLAUR VPS51 SOX3 MAGEA3 NME1 FUT2 CXCL1 CHD5 MNX1-AS1 TFAM CGB3 NKD1 MAP3K7 TOPBP1 ATR SART3 ID1 ANGPT2 PAX8 JUND
XDH BCL6 RAB5C ERCC4 SRA1 LDHA DYRK2 ADRB1 DUSP6 SOX1 SPINK1 MCAM RAD51C ZNF23 ABCF2 GPER1 ZIC1 E2F5 CHD4 CAMP IL1B DOCK4 LRP1 HPRT1 SLC2A1
RAB25 MIR17 SCAF1 MIR29A HES6 ERVW-1 GIPC1 FRA16D ERBB3 FN1 SMAD1 FOXL2 BEX4 SLC22A2 MACROD1 PNKD CD59 CRK MYC ITGAV APPL1 MIR21 RNASEK TMEM97 PCYT1A
RAB35 SERPINB3 TGFBR3 IRS2 ILK PLSCR1 TYMS TEK RAPGEF1 GPR4 SLC31A2 UCN CTBP2 BLM AKR1B1 FBN1 FOXP3 MIR199A2 CLDN4 CYP1B1 TIPARP LIN28A MARCKSL1 SMARCA4 PAF1
